# embryonic hypocerebral ganglion

Organism: Drosophila melanogaster
Source: Alliance of Genome Resources curated wild-type expression

Small ganglion of the embryonic stomatogastric nervous system. By stage 16 it is located on the left hand side of the embryo, between the two brain hemispheres and behind the supraesophageal commissure. It is more compact than the paraesophageal ganglion and occupies a more dorsal position. It contains approximately 10-12 neurons.

Genes expressed here (7):
- ab (abrupt): (embryonic stage 16, in situ reporter) PMID:7884047; (embryonic stage 15, in situ reporter) PMID:7884047
- CG5849 (uncharacterized protein): (embryonic stage 13, RNA in situ); (embryonic stage 16, RNA in situ); 2 more
- Gfrl (Glial cell line-derived neurotrophic family receptor-like): (embryonic stage 13, in situ reporter) PMID:26053861
- Gsc (Goosecoid): (embryonic stage 13, in situ reporter) PMID:26053861; (embryonic stage 14, in situ reporter) PMID:26053861; 4 more
- rau (rau): (embryonic stage 15, RNA in situ); (embryonic stage 14, RNA in situ); 2 more
- SP1173 (SP1173): (embryonic stage 15, RNA in situ); (embryonic stage 14, RNA in situ); 2 more
- tup (tailup): (embryonic stage 15, RNA in situ); (embryonic stage 14, RNA in situ); 2 more

Identifier: FBbt:00005669
Parent terms: is a hypocerebral ganglion; is a anterior ectoderm derivative; part of embryonic stomatogastric nervous system
